# regulation of cellular metabolic process (GO:0031323)

Organism: Mus musculus
Source: miEAA, GO Annotations indirect mature

microRNAs (1):
- mmu-miR-15a-5p
